Organism: Mus musculus
Source: Enrichr library ESCAPE
Set type: gene sets from embryonic stem cell studies: binding targets, perturbation responses, interactions and screen hits
Resource: http://www.maayanlab.net/ESCAPE/

Genes (1257):
Adamts2, Rbm24, Cyp46a1, Arx, Htr1b, Npdc1, Ntn1, Zbtb16, Arhgdig, Galr1, Rnf227, Fgf15, Lrig3, Twist1, Chst15, Pax1, Amn, Slc33a2, Hoxa2, Slit1, Smarca2, Foxc2, Kcna6, Tymp, Trank1,
Unc5b, Rnf217, Polg, Bhlhe23, AI464131, Nol4l, Lrat, Adcy8, Adcy5, Gata5, Fam110d, Pth1r, Pou4f2, Ccn1, Nfatc1, Lhx2, Grm8, Znrf4, Tgfbr3, Cldn3, Ch25h, Evx2, Nlgn1, 2900005J15Rik, Gfra1,
Alx4, Zmiz1, Irx1, Hoxd9, Maf, Zbtb7c, Rprml, Nhsl2, Fzd9, Rab11fip4, Nt5e, Fras1, Apba1, Dnajc22, Thsd7b, Tmem178, Npr3, Gorasp2, Dipk1c, Tlx1, Tbx15, Uts2r, Six6, Lhx3, Foxc1,
Mdga1, Sstr4, Hoxa7, Ppp1r3d, Fhdc1, Fkbp10, Pax6, 9030612E09Rik, Tbx2, Bsx, Olig2, Npas2, Zfp503, Foxq1, Dpp6, Slc25a28, Wnt16, Gpm6b, Meis1, Nkpd1, Ovol1, Tafa2, Sowaha, Emx2, Zpbp2,
Cyp26b1, Kcna3, C2cd4a, Cdk14, Ca10, Fgf12, Tril, Wnt10a, Sfrp5, Creb5, Phox2b, Igfbp4, Vsir, Zbtb42, Maml3, Bet1l, Dll4, Islr2, Shc4, Helt, Mroh5, Hoxc11, Hmx3, Hoxc10, Hoxaas3,
Med12l, Etv4, Plk5, Irf5, Kcna2, Spock2, Sspo, Samd5, Nxph3, Prep, Abhd15, Gp1bb, Ret, Fzd2, 2900079G21Rik, Flnc, Fam131b, Hand1, Pax8, Dhh, Gad1, Pantr1, Plxnd1, Pcdhgb4, Pou3f2,
Hoxb2, Vwa2, Slc1a2, Pax6os1, Pdlim2, Hspa2, Slc6a17, Vwc2, Emx1, Farp1, Ltk, Dpf3, Ptprt, Hs3st5, Plekhh3, Myl7, Hoxd1, Ncf2, Abtb2, Gm266, Runx1, Insl3, Chrm3, Gdf15, Fam43b,
Klf14, Hs6st2, Syt12, Slitrk5, Pcdhgb6, Trhde, Rasef, Spsb4, Kiss1r, Alx3, Prdm8, AIM1, BC021891, Efcc1, Pcdh17, Cd70, Fbxl3, Trio, Efhd1, Lhx8, Mab21l2, Nrn1, Cd24a, Trp53i13, Cdh22,
Foxp2, AI593442, Hivep2, Lifr, Sema3f, Cnih3, Tent5c, Prss12, Sema6a, Kcns1, Eva1c, Sorcs3, Olig1, Tbr1, 40426, Sox3, Sez6, Zfp423, Csmd1, Dusp4, Glis3, Ano1, Aloxe3, 4933406I18Rik, Vax2,
Nhlh2, Pparg, 0610038B21Rik, Foxb1, Lrrfip1, Sh3rf3, Hmx1, Kcnk6, Irf2, Lmo4, C1ql1, Wnt9a, Pde10a, Med9, Tbx4, Grm6, Foxa2, Ece1, Rgmb, Fstl4, Nptxr, Cdkn1c, Pkp1, Slc9a2, Ak5,
Cpne2, Adgra2, Ube2ql1, Hdgfl3, Tfap2d, Hrh3, Hoxb8, Ghsr, Egr4, Nkx1-2, Fam163a, Lrrc7, Ghr, Tfap2c, H2-T13, Tbx1, Sel1l3, Ppm1h, St8sia5, Pitx2, Hoxd10, Nrp1, Tulp1, Kctd8, Gfi1,
Tmem59l, Mnx1, Slc39a8, Rtn4rl2, Adra2c, Dusp8, Smoc2, Cck, Xylb, Rsrc1, Lyzl4, Pi16, Svep1, Lrch4, Cacng4, Hs3st3a1, Fjx1, Coch, AI646023, Pfdn4, Igf2, Mdga2, Epas1, Itga1, Astn2,
Pax5, Ngf, Colgalt2, Nell1, Tbc1d30, Six3os1, Barx2, Celf4, Dpys, Gnal, Hoxa11, Gata2, Ikzf1, Rrad, Lrp6, Zar1, Gcnt4, S1pr5, Dux, Ntf3, Slco5a1, Tmem74b, Slc60a1, Zfpm2, Jakmip3,
Dach1, Dlx4, Nhsl3, Pitx3, Sidt1, Fam53b, LHFP, Nkx2-4, Zkscan16, Fezf1, Bcl2, Mixl1, Nucb1, Hoxa13, Lrg1, Hsf4, Hoxc12, Hcn4, Ntrk1, Siah2, Wnk2, Rhobtb1, Esrrb, Zhx2, Nfix,
Nectin1, Homer2, Nalf1, Fhod1, Zeb2, Ocln, Alkal2, Dok6, B3gat2, Zfp536, H2-Q7, Flt4, Ptprs, Qrfpr, Neurod2, Adgrb1, Wfdc6a, Kif26a, Grem1, Tmem121b, Sox4, Cxcl14, Wnt3, Tfap2b, Gsx2,
Prdm12, Dlk1, Gsc, Kctd12, Vax2os, Dgki, Foxd4, Dusp26, Hmx2, Prdm6, Sox11, Hand2, Eomes, Pcdhga10, Nkx2-5, A930004D18Rik, Mn1, Drd4, Ripor2, Bmp10, Eef1a2, Bhlhe22, Itpkb, 4932441J04Rik, Foxe3,
Slc4a4, Mafb, Grm7, Mgll, Wnt2b, Reln, Il15ra, Foxe1, Dmbx1, Nkx3-2, Ccnd2, Raet1a, Galnt16, Oxtr, R3hdm4, A930003O13Rik, Plat, Duox2, Fgf8, Efna3, Igsf21, Pax7, Igfbp5, Ndnf, Bmp1,
Nfe2, Nrp2, Insm2, Htr5b, Fam217b, Skor2, Gsc2, Hoxb4, Tnxb, Tlx3, Nsg1, Map3k5, Hoxd11, Grid2, Aldh1a2, Sp9, Ptpru, Cavin1, 2900092D14Rik, Camk2b, Gsx1, Kctd1, Entpd2, Slc6a20a, Crlf1,
Fgfr3, Emilin3, Neurog1, Rreb1, Slc26a4, Pcdhac1, Tpm1, Wnt11, Rspo1, Osr1, Foxi3, Atpaf1, 9530059O14Rik, Snph, Kcns3, Lbx1, Gm5069, Avpr1a, Gpr50, Sall3, Bmp3, Arsb, Peg12, G530011O06Rik, Grin2a,
Cbln4, Cd244a, Pitpnm3, Slc9a5, St3gal6, Zic1, Repin1, Chrm4, Sim1, Msx1os, Htr6, Rgs11, Dlx2, Col14a1, Cbx8, Ripply2, Vstm2b, Spock3, Shisal1, Six2, Rasgrf1, Lrfn2, Slc7a2, Gpr83, Galnt3,
Lin7a, Ism1, Prr18, Lhx9, Galnt12, Onecut2, Sod3, Nwd2, Scamp3, Adcy1, Hoxb7, Spata18, Dph1, Tinagl1, Gadd45g, Ascl1, Kcnj3, Atp1a3, Ppm1l, Pgr, Prdm13, Gm5089, Tlcd4, Shisa3, Dlx6,
Nrg3, Plbd1, Chst8, Pwwp3a, Mapk15, Lratd1, Prelid3a, Barx1, Dll1, Gbx2, Elovl3, Cldn23, Prkg2, Stk39, Hopx, Sp5, Sftpc, Sele, Cacna1i, Crhr1, Dbx1, Htra4, Kif21a, Cdx2, Gm10222, Hoxa3,
Lhx4, Bmp2, Atxn1, Evx1, Cnr1, Nkd1, Srd5a2, Hoxa6, C1ql2, Plxna4, St8sia6, Trim67, Wnt6, Zswim6, Dlx5, Tesc, Cacnb4, Slc35d3, Kcnk13, Nkx2-1, Trafd1, Tlx2, Cyp1b1, Ebf3, Ccno,
Gm7276, Lmo2, Rgl3, 2510009E07Rik, Ppl, Tradd, Ntrk3, Hoxa4, Hr, Phpt1, Adgrl3, St3gal1, Krt1, Gdf6, Syndig1, Fam246a, Nxph1, Msx2, Epha8, Amigo1, H2-Q6, Caln1, Skida1, Col27a1, N28178,
Foxb2, Cdh8, Parp8, Plin5, Dtx4, Chst11, Zic4, Fcrl2, LOC547349, Lrrc38, Syt2, Atp8b1, Sobp, Podn, Nr2f1, Ptprm, Slc22a23, Kif26b, Lhx5, BC018473, Arhgap6, Trim9, Sp2, Rgs10, Sim2,
Bcl11a, Prkag2, Foxi2, D030025P21Rik, Otx1, Ess2, Nkx2-6, Six3, Dlx1, Slc25a21, Cracdl, Dscaml1, Mospd4, Hoxa10, Grin2c, Mfsd2a, Rfx4, Sv2c, Sh3bp5l, Lrrc26, Hes7, Hoxd13, Vash2, Ihh, Prtg,
Rasd2, Plppr5, Irx3, Cebpa, Insm1, Prox1, Pcsk5, Zmiz2, Tchh, Gabra2, Cacna2d3, Comp, Onecut1, Dsp, Gsg1l, Pknox2, Erbb4, Glis1, Nkx2-3, Uncx, Bnc1, Cygb, Cpeb1, Itpripl2, Gpr27,
Ngef, Ier5, Kcnj4, Slco3a1, Gas1, Zic2, Shox2, Niban3, Hrk, Fgf3, Tmem125, Kcnk4, Nell2, Nptx1, Foxl1, Nhs, Osr2, Nans, Adgrb2, Trpm2, D430019H16Rik, Hlx, Foxa1, Tmed7, Gad2,
Cilp2, Cdk5r2, Myrip, Vsx1, Mef2d, Hapln2, Sox14, Gdf7, Nfia, Foxf1, Tmem114, Ifna13, F930015N05Rik, Sox8, Eif1a, Kbtbd13, Fibcd1, Scarf2, Pde3a, Cxcr4, Tfap2e, Kcna1, Zfp952, Pcdhgb8, Vsig8,
Sox18, Fezf2, Nat8l, Wnt3a, Slit2, Slc22a21, Gpr88, Slc32a1, Greb1l, Ndufc2, Onecut3, Slc30a3, Rgs7bp, Dnaja4, Hoxd12, Cdh6, Sema4b, Hmgn3, Vwa5b2, Nr2e1, Prkar1b, Samd4, Nkx6-1, B4galnt2, Fev,
St8sia2, Card10, Sema5b, Gata3os, Vav3, Galnt17, Foxd2, Ecel1, Cpm, Drgx, Cpt1c, Rad23a, Ptf1a, Serinc2, Plekhg3, Tmem132e, Pdcd6, Mapk12, Isl1, Prcd, Vax1, Gng4, Pisd-ps2, Mark1, Gmeb2,
Emx2os, Ankrd63, Hoxb3, Efna5, Hhipl1, 9530036O11Rik, Mamdc4, Shisa6, Ca15, Pik3c2b, Entrep2, Flrt2, Pou3f3, Npas3, Neurl1b, Frem2, Dmrta2, Sox9, Sfi1, Mto1, Hoxc5, Cdc50b, Lrrn2, Ddn, Tbx20,
Ajap1, En1, Gabra1, Gramd1b, Mrtfb, Npr1, Kcnk12, Nsun4, Hs3st3b1, Nr2f2, Wnt7a, Rassf10, Otop1, Meis2, Fst, Mpped1, Cd83, Tmem151a, 3110039M20Rik, Pax2, Tekt1, Dpp10, Sstr1, Hoxc6, Corin,
Ctdspl, Grin3a, Bmp7, Airn, Cadm3, Arhgef26, Sost, Ccdc177, Fli1, Rbpjl, Gm13889, Slitrk3, Pde3b, Ccr9, Aldh1a3, Foxd1, Irx5, C2cd4d, T, Pcdh7, Wnt4, Myb, Tmem120b, Tnfaip2, Ankrd33b,
Bmi1, Ghrl, Drd5, Ube2c, Zfp467, Jun, Adm, En2, Pou4f3, 40430, Hmga2, Tacr2, Npbwr1, Trp73, Irx2, Zfp839, Prkch, Foxl2, Prokr2, Flt1, Bmp6, Lef1, Gbx1, Hapln4, Npas1,
H2-Q2, Apba2, Mkx, Tmem52, Kcnd3, Lrfn5, Mcidas, Kcnq4, Bcl11b, Klhdc8a, Ptx3, Gpr156, Slc41a2, Rara, Aqp5, Grid2ip, Tmem181b-ps, Col19a1, Lmx1b, Egr3, Tfap2a, Nbl1, Elovl4, Ccser1, Msx3,
Fcrlb, Barhl2, Arhgap31, Scn5a, Mecom, Gm10584, Foxd3, Nr5a1, Sgcb, Cacnb2, Gbf1, Wnt10b, Cdh4, Lrrtm1, Pcdha11, Fam219b, H2-Q10, Susd1, Supv3l1, Rax, Sypl2, Cdh13, Elfn2, Metrnl, Tmem132c,
Kcng3, Dock10, Mzb1, Sgpp1, Nos1ap, Osbpl6, Nol4, Lhfpl3, Mmp15, Ucn, Nkx2-9, Fbll1, Lhx1, Prrx1, Lrp3, Ntng1, Prph, Lrrc8c, Tcf21, Adamts5, Adamts1, Fbxl8, Tm6sf1, Naaladl1, Ascl2, Adora1,
Nkx2-2, Epha5, Tdrd6, Skor1, Pianp, Irx6, Col26a1, Nefl, 4930507D05Rik, Cldn10, Fat4, Cyp4f13, Plpp4, Tmem163, Cyp24a1, Otp, Six1, Plcl1, Phldb1, Col2a1, Abtb3, Pcdhgb7, Mrc2, Atoh8, Fgf5,
Zbtb7b, Pou3f1, Pcdhga12, Foxl2os, Hoxc9, Gpr3, Slc6a11, Dnase1, Hpse2, Pax9, Htra1, P4ha2, Plxnc1, Kcnq5, Ikzf3, Adra1d, Gnasas1, 2810032G03Rik, Irs1, Ptger4, Chst1, Sptbn2, Pcdh10, Syt6, Hoxb6,
Hoxa9, Atoh1, Hnf1b, Gata3, Sphk1, Sox21, Ajm1, Hs3st2, AI314831, Dmrt2, Hoxa11os, Hoxd3, Rsph9, Tmem229a, Tbx5, Naip5, Zdhhc14, Sema7a, Dio3os, Slc24a4, Mex3b, Meioc, Ptger3, Pdia2, Pkdcc,
BC061194, Wnt5a, Lingo2, Frrs1l, Lox, Ric8a, Arg2, Matn4, Cryzl1, Nes, Pcdhac2, Fgf9, Gdnf, Gm10649, Shh, Prdm16, Ffar4, Frzb, Pxdc1, Nr3c2, Nr4a3, H2-K1, Map2k7, Fzd1, Slc8a3,
Tmem229b, Col4a1, Lad1, Bean1, Ctif, Scn4b, Chat, Kcnc2, Lhfpl2, Flt3, Zfp46, Thbd, Mfhas1, Kcnk2, Olig3, Hoxa5, Sez6l, Fbn1, Bub3, Crabp1, Pcdh1, Rtn4rl1, Klhl40, Fam181b, Gata6,
Cyp27b1, Zfp703, Rftn1, Hoxd3os1, Wrap73, Ebf2, C1qtnf4, Elfn1, Sntb1, Isl2, Pax3, Paqr9, Fzd8, Adra2a, Gpr25, Adrb1, Igf2os, Pcdhga8, Gm2670, Lypd1, Dlx1as, Nefm, Ltbp2, Gfra4, Ca7,
Pappa, Bcan, Prr7, Runx1t1, Wnt7b, Meox2, Pitx1, Htr1a, Alx1, Slc18a3, Hoxb5, Cxcl12, Ppp2r2c, Ebf1, Chst2, Hoxc8, Vgll2, Kazald1, Pde1b, Tbc1d1, Smad6, Kl, Cbx4, Ntrk2, Htr3a,
Esx1, Kcnc1, Grwd1, Wt1, Sertad4, Yaf2, Fgfr2, Kcnc4, Shisa9, Fut4, Insrr, Grid1, Nags, Atf3, Spon1, Egfr, D11BWG0517E, Lratd2, Cyp26c1, Sox1, Lamb1, Grb10, Scrt1, Fermt1, Atp6v0d1,
Neurog2, Oprd1, Casz1, Jph1, Prrx2, Pcdhga11, Nppc, Irx4, Kcnk9, Cimap1b, Msx1, Prkce, Tbx18, Cdkn2a, Col4a2, Cyp26a1, Kif1a, Slc6a2, Gabbr2, Mab21l1, Piezo2, Pdgfra, Hoxd8, Cdkn2d, Klhl29,
Tmtc1, Lmx1a, Nog, AI854703, Cbln1, Nkx6-2, Prok2, Rims1, Zfhx4, Sdk2, Wnt1, Dlx6os1, Pcdh8, Dio3, Duoxa2, Sox10, Bhlhe41, Cdh11, Ntng2, Shc3, She, Igdcc3, Dlgap2, Kcnmb4, Sp8,
St6galnac5, Fbn2, Gfra2, Tmem151b, Ppp1r3g, C1ql3, Plk2, 2810459M11Rik, Tmem132d, Cbln2, Eya4, Cgas, Eif4enif1, Gpc6, Dlx3, Doc2b, Ppp1r16b, Hic1, Phox2a, Bhlha9, Agrp, D430041D05Rik, Egln3, Epha10, Tal1,
Pbx3, H2-D1, Csf2ra, Dmrt3, Msi1, Cpsf1, Speg, Vipr1, Vopp1, Vsx2, Adra2b, Egr2, Mafa, Lhx6, Ptpre, Plekhh2, Arhgap10, Twist2, Sox17, Ikzf4, Foxf2, Sox30, Cacna1g, Ephb1, Gnas,
Dlx6os2, Wif1, Sstr2, Sox1ot, Wnt5b

Gene list: CHiP JARID2-20075857
Study: PMID:20075857
